BAZ2A (bromodomain adjacent to zinc finger domain 2A)
Homo sapiens, ChEA3 tissue library, cervix

Content: genes co-expressed with the factor in samples of this tissue

Co-expressed genes (300):
PRRC2A, MINK1, ANKRD52, MDC1, PTPRF, PTPN23, UBE2O, MED24, SEMA3F, ATN1, LGALS3BP, LPAR2, ANO8, KIFC1, CDK18, RNF44, ITPR3, CDH24, OGFR, SUPT5H, FHOD1, DNM2, TMEM214, MBD6, KDELR1,
POFUT2, ZMIZ2, FAAH, SYMPK, DVL3, EPS8L2, TMEM94, GRIN2D, ZMYM3, IRF3, MYO18A, IQSEC2, AP3D1, BCL9L, CRTC2, CRYBB3, KIF18B, DNMT3B, ARAP3, SCAP, B4GALT3, DOT1L, IGSF8, PIAS3, ANKS1A,
PLOD3, SMARCA4, RHBDF2, CC2D1A, MLXIP, PRKCSH, MEF2B, ZDHHC11, PPM1J, USP35, CARM1, ALG3, PLPPR2, FAM193B, YJEFN3, ZDHHC5, TMEM63B, PPP1R13L, ZC3H18, GDI1, EHBP1L1, BSG, PTBP1, AKAP17A, TJAP1,
SLC29A1, STX1A, CLSTN3, CELSR2, HOXB5, DHX38, RPAP1, ADAM15, ASIC3, BTBD2, MOGS, LENG8, CSK, ENTREP3, GTF2H4, PAK4, TNK2, HCN3, CAMSAP3, NHSL3, MBOAT7, AGPAT1, PLXNB2, DDR1, ATXN2L,
ZNF609, TRIP10, MMP15, OAF, CHERP, ANKRD13B, BCL9, TBC1D9B, DNAAF3, HMGXB3, CTSZ, SEC24C, MT-ND4L, INO80E, DAZAP1, MT-ND6, RNPS1, ATP13A1, NPRL3, NXPH4, UNK, SETD1A, CNOT3, CHAD, DRC4,
RARG, CYB561, OTX1, PRICKLE3, GCGR, TMEM92, ABCA2, UBAP2L, TNNI3, AGAP3, NCOR2, PRRT1, PIP5K1C, IQGAP3, KMT2B, INCENP, ACIN1, DNAAF5, DDA1, POLR2A, FHIP2B, DNAJC11, AC004985.12, SETD1B, MAP3K10,
ADGRL1, LRP5, SEPTIN9, EVI5L, RGL3, TAF4, ADAMTSL5, SIN3B, GBF1, PRR12, SH3GL1P3, RAP1GAP, BICRA, PITPNM2, ZNF384, LDB1, BCAT2, CNOT12, MT-ND4, HOXD9, DDX41, LPCAT4, WBP2, CLK2, IMPDH1,
SNRNP70, HDAC7, SCARB1, ENTPD2, TPCN1, HCFC1, GAK, DCTN1, VARS1, TAP2, MED25, LTBR, CNNM3, PFKL, GMEB2, ZNF76, RBP5, TRIM3, ZDHHC3, RANBP3, FAM131C, CBX2, NCKIPSD, FBXO41, UNC5A,
CNNM4, MLF2, HYOU1, FAM229A, DMTN, SLC39A7, NMT1, TMEM132A, SEMA4B, SAMD4B, UPF1, ARHGEF18, FCHO1, ANXA11, KMT5C, PRKD2, ABHD12, RAB11B, U2AF2, TRERF1, PAQR6, TM9SF4, PDIA4, PCGF2, SMYD5,
SCAF1, CLASRP, CENPT, SH2B2, NBEAL2, SF3B2, FNTB, MAP1S, PIK3R2, EVL, EDC3, GRINA, TMEM184B, QSOX1, WHRN, ZBTB7B, SRRT, CCER2, SAP25, SYT7, SLC41A1, ANKS6, LMAN2, DDX54, TAF6,
FAM220CP, GTPBP1, TGFBRAP1, KRTAP5-1, PFKP, RP11-460E7.8, ZNF385A, AC005077.14, PRKCD, FBRSL1, GPR108, SNRNP200, BCORL1, BAG6, CNTROB, SAXO4, NLGN2, INPP5J, TYK2, GORASP1, TSEN54, LEMD2, TRAP1, AP2A1, XAB2,
FURIN, TCOF1, TMEM109, ORAI1, MT-ND2, GMIP, SF3A2, BRD4, KLF16, CLDN15, ILF3, KCNN4, S1PR5, TFAP2A, ALG1L6P, HECTD3, RXRB, PELP1, YIPF2, MAML1, SMIM45, ARHGEF1, RTN4RL2, PABPC1L, AGER
